Organism: Mus musculus
Source: MouseCyc, ConsensusPathDB

Genes (3):
- ENSMUSG00000111138
- Gamt (guanidinoacetate methyltransferase)
- Gatm (glycine amidinotransferase (L-arginine:glycine amidinotransferase))

Pathway: glycine degradation (creatine biosynthesis)
